Cell type: Sperm, Testicle
Species: Ovis aries
Database: singleCellBase
Papers: Characterization of sheep spermatogenesis through single-cell RNA sequencing
Tissue: Testicle

Markers, PMID 33197070 (4):
- LNC15
- PRM1 (protamine 1)
- TNP1 (transition protein 1)
- LOC114114750 (ribonuclease CL2-like)
